# TRIT1

Organism: Homo sapiens
Source: Enrichr library Enrichr Submissions TF-Gene Coocurrence
Set type: genes that most often occur with a transcription factor in gene lists submitted by users
Resource: http://amp.pharm.mssm.edu/Enrichr

Genes (299):
GARS1, HSD17B12, FGFR1, ACTN1, GNL2, LRP8, ZFP36L2, DDIT4, ACSL1, CLIC4, PRNP, GADD45G, IRS2, MYC, MKI67, PLPP3, RCC2, TUBA4A, ERRFI1, TARDBP, LPAR1, NAP1L1, PDE4DIP, ELOVL6, MYCL,
KDM1A, LPIN1, GDF15, MAP4K4, HOOK2, VRK1, FOS, AK2, CBLB, ATP1B1, ANKRD10, BCL6, NOL6, LRIG1, LMNA, PPIF, PTPRF, MTHFD2, POLR1B, TRIB1, DUSP4, ENAH, HMGA1, TPD52, DNPEP,
ITM2C, IRF2BP2, CPOX, WDR43, USP36, SLC1A5, ARHGEF3, SRSF10, SOX4, CISD2, CCNL1, SLC38A2, NCOA3, PTBP2, PITRM1, CELSR1, TGIF1, LRPPRC, PCDHB16, RABGGTB, GLUL, HES1, KLF10, EFNA2, SRCAP,
PDLIM1, SLC38A1, HOOK1, LRRC8D, DMTF1, HIF1A, PDE4B, DUSP1, CTPS1, HOOK3, MXI1, RFC4, PHGDH, MTF2, CITED2, THBS1, ITPR1, PTP4A2, SRSF11, PIK3R1, MRPS12, ASNS, CDC7, TLE3, RERE,
FASN, RRM2, UAP1, ETS1, SORT1, NASP, SLC2A1, PFKFB3, PICALM, CDC20, SRSF6, NCOR2, DPYSL2, CCND2, SVIL, CDK6, EPHA2, SLC16A1, ENC1, ZFP36L1, NOP58, HHAT, ARID5B, ECT2, CXXC5,
PHC2, UGCG, PRG2, HSPH1, DHRS3, CCN1, SERBP1, PRKCSH, F3, DDAH1, CDKN1A, PDPK1, NAMPT, RPS24, PNN, AURKB, AHNAK, NIBAN1, TOP2A, TFRC, SRM, ADAR, SERPINB8, ID3, PIGU,
CCND1, EIF4EBP1, KIF2C, CTSC, HECA, TXNRD1, PSAT1, NRIP1, STMN1, MAT2A, RGS2, MATR3, HNRNPU, PDCD4, NFIA, PARP1, JUNB, PFKP, NAV1, PKN1, PLOD2, ACADM, CNN3, NARS2, HNRNPA2B1,
ABCC1, TRAF3, ITGA6, MRTFA, GADD45A, DBT, GTPBP4, EFHD2, RAB11FIP1, MACF1, SGK1, VSIG2, ARID1A, MTHFD1L, KIF1B, NDRG1, IER3, TPM1, SULF2, GNL3, ARRDC3, DUSP10, GSE1, ECE1, TXNIP,
DUSP5, PXDN, LIMA1, CTDSP2, POLR1G, FGGY, FADS1, DPH5, WASF2, KLF6, IVNS1ABP, NEDD4L, ABLIM1, EPRS1, DHX15, DDOST, RLF, TARS1, UCP2, PPRC1, COLEC11, SLTM, SMIM29, MRPS7, MKNK2,
IFRD1, KDM2B, FKBP5, ZMYND8, SINHCAF, CHD6, DUSP6, SHMT2, RRP15, WSB1, SLC25A33, NDC1, JARID2, WEE1, MFSD2A, PTP4A3, ODC1, DTL, VIM, NOTCH2, CHEK2, SRSF7, SSBP3, MELTF, STAT1,
MCM6, KDM5B, GPI, JUN, CHD7, CCN2, MARCKSL1, FDFT1, BAZ1A, EGR1, ARL4A, LUC7L3, FLNB, TINAGL1, SLC20A1, DLC1, CDC42EP3, CD44, DAPK1, SOAT2, BHLHE40, PABPC4, BCAT1, ATP1A1, ZMIZ1,
NAV2, E2F2, FZD9, BTG2, GCLC, GADD45B, DHCR24, PUM1, GPT2, NOP56, PRPF38B, CCNL2, ENO1, IER5, FEM1C, LMNB1, ACOT7, SLC7A5, POLR2D, FABP5, DDR2, FANCA, VEGFA, NR4A1
